HP_REM_PARASOMNIA
Homo sapiens, MSigDB 2026.2.Hs, Human Phenotype Ontology

REM parasomnia. Parasomnia occurs during REM sleep. [PMID:30252388]

Exact source: HP:5200299

Members (13):
- CTSH (cathepsin H)
- DNMT1 (DNA methyltransferase 1)
- EPG5 (ectopic P-granules 5 autophagy tethering factor)
- HCRT (hypocretin neuropeptide precursor)
- HLA-DQB1 (major histocompatibility complex, class II, DQ beta 1)
- HLA-DRB1 (major histocompatibility complex, class II, DR beta 1)
- MOG (myelin oligodendrocyte glycoprotein)
- P2RY11 (purinergic receptor P2Y11)
- RAB32 (RAB32, member RAS oncogene family)
- RAB3A (RAB3A, member RAS oncogene family)
- TNFSF4 (TNF superfamily member 4)
- TRANK1 (tetratricopeptide repeat and ankyrin repeat containing 1)
- ZNF365 (zinc finger protein 365)
